Endocarditis
Homo sapiens, Harmonizome dataset CTD Gene-Disease Associations

A heart disease involving non-infectious inflammation of the endocardium (inner layer of the heart).. Inflammation of the inner lining of the heart (ENDOCARDIUM), the continuous membrane lining the four chambers and HEART VALVES. It is often caused by microorganisms including bacteria, viruses, fungi, and rickettsiae. Left untreated, endocarditis can damage heart valves and become life-threatening.|Inflammation of the endocardium. (Experimental Factor Ontology, EFO_0000465)

Link: http://ctdbase.org/detail.go?type=disease&acc=MESH:D004696
Set type: disease
Association: gene-disease associations by manual literature curation
Measurement: association by literature curation

Genes (12):
IL10, NR3C1, VEGFA, MPO, SLC22A6, CES2, UGT1A1, CYP2C9, CAT, ABCB1, FAS, CD74
